PLA2G6 (Homo sapiens): relations recorded in curated interaction databases

PLA2G6 interacts with ARF1 (BioGRID) [PMID 20881058]; BAG3 (BioGRID) [PMID 23824909]; CALM1 (BioGRID) [PMID 11118454]; CALM2 (BioGRID) [PMID 11118454]; CALM3 (BioGRID) [PMID 11118454]; CCDC33 (BioGRID) [PMID 32296183]; CEP76 (IntAct/BioGRID) [PMID 32296183]; CHEK1 (BioGRID) [PMID 33961781]; CIAO2A (BioGRID) [PMID 33961781]; DHFR (BioGRID) [PMID 33961781]; E2F1 (BIND) [PMID 12808131]; HIF1AN (IntAct/BioGRID) [PMID 26972000, 33961781]; HNRNPL (BioGRID) [PMID 28611215]; MAT2B (IntAct/BioGRID) [PMID 32296183]; MAX (BIND) [PMID 12808131]; MYC (BIND) [PMID 12808131]; NEK4 (IntAct/BioGRID) [PMID 25798074]; NUP93 (IntAct/BioGRID) [PMID 32296183]; RCBTB2 (IntAct/BioGRID) [PMID 32296183]; RIGI (BioGRID) [PMID 32513696]; RUSC1 (IntAct/BioGRID) [PMID 32296183]; SERTAD2 (IntAct/BioGRID) [PMID 32296183]; TAF1 (BIND) [PMID 12808131]; TOP3B (BioGRID) [PMID 35748872]; TRIM50 (IntAct/BioGRID) [PMID 32296183].
PLA2G6 interacts with TRIM67 (BioGRID) [PMID 36215168]; UBXN6 (BioGRID) [PMID 33961781]; USP54 (IntAct/BioGRID) [PMID 32296183]; ZBTB42 (IntAct/BioGRID) [PMID 32296183].